Organism: Mus musculus
Source: NCI-Nature Pathway Interaction Database, Enrichment Map gene sets
Note: members projected from human orthologs

Genes (7):
Crh, Gnb1, Gng2, Mapk11, Mapk14, Mapk8, Mapk9

Pathway: Rapid glucocorticoid signaling
